positive regulation of phosphatidylinositol 3-kinase signaling (GO:0014068)
Rattus norvegicus, miEAA, GO Annotations mature

microRNAs (1):
rno-miR-126a-3p
